# Partial absence of specific antibody response to tetanus vaccine

Organism: Homo sapiens
Source: Human Phenotype Ontology gene annotations

A reduced ability to synthesize postvaccination antibodies against a tetanus antigen, as measured by antibody titer determination following vaccination.

Genes with this phenotype in their diseases (11):
- ITPR3 (inositol 1,4,5-trisphosphate receptor type 3): immunodeficiency 133 (OMIM:621254, 3/4)
- RIPK1 (receptor interacting serine/threonine kinase 1): immunodeficiency 57 (OMIM:618108, 1/4)
- CTPS1 (CTP synthase 1): combined immunodeficiency due to CTPS1 deficiency (OMIM:615897, 3/4)
- PTCRA (pre T cell antigen receptor alpha): immunodeficiency 126, susceptibility to (OMIM:620931, 1/2)
- CBLB (Cbl proto-oncogene B): autoimmune disease, multisystem, infantile-onset, 3 (OMIM:620430, 1/3)
- REL (REL proto-oncogene, NF-kB subunit): immunodeficiency 92 (OMIM:619652, 1/1)
- IKZF2 (IKAROS family zinc finger 2): immunodysregulation with variable immunodeficiency and autoimmunity (OMIM:621233, 1/1)
- TCF3 (transcription factor 3): agammaglobulinemia 8b, autosomal recessive (OMIM:619824, 1/1)
- CD70 (CD70 molecule): severe combined immunodeficiency due to CD70 deficiency (OMIM:618261, 2/3)
- SEC61A1 (SEC61 translocon subunit alpha 1): immunodeficiency, common variable, 15 (OMIM:620670, 4/6)
- TOP2B (DNA topoisomerase II beta): B-cell immunodeficiency, distal limb anomalies, and urogenital malformations (OMIM:609296, 3/3)

Genes in whose patients this phenotype was looked for and not seen (1):
- IKBKG (inhibitor of nuclear factor kappa B kinase regulatory subunit gamma): ectodermal dysplasia and immunodeficiency 1 (OMIM:300291, 0/1)

Identifier: HP:0410297
Parent terms: is a Decreased specific antibody response to protein vaccine
